Organism: Mus musculus (genes given as human orthologs)
Source: Harmonizome dataset MPO Gene-Phenotype Associations
Set type: phenotype
Association: gene-phenotype associations from phenotyping studies of knockout mice
Measurement: association by various assays depending on phenotype

Genes (55):
HSPG2, TRIP11, INVS, PDLIM3, FUZ, MEGF8, HECTD1, NOS3, GJA1, NKX2-5, SPP1, MGP, PRDM1, TGFB2, HBEGF, ACKR3, IDUA, WDPCP, ZFPM2, GATA5, EGFR, HHEX, PHC1, FOXC1, CC2D2A,
KL, DOCK1, DCTN5, SMAD6, ADAM17, PLCE1, MOSPD3, EFNB2, NFATC1, HRAS, WRN, HOXA3, NTRK3, TAB1, ELN, GATA4, MUS81, HOXA1, KLF3, EFNA1, CPLANE1, ADAM19, CXCR4, HEY2, TFAP2A,
NTF3, MYH10, LRP1, SOS1, FGFRL1

Gene list: abnormal heart ventricle outflow tract morphology
any structural anomaly of the superior portion of the ventricles of the heart through which blood flows into the arteries (Mammalian Phenotype Ontology, MP_0010224)
Link: http://www.informatics.jax.org/searches/Phat.cgi?id=MP:0010224
